# cytolysis

Organism: Xenopus tropicalis
Source: Gene Ontology annotations
Aspect: biological process
Evidence codes: IBA biological aspect of ancestor

The rupture of cell membranes and the loss of cytoplasm.

Genes annotated directly (2):
- LOC100493356 (ninjurin-2): involved in, IBA
- ninj1 (ninjurin 1): involved in, IBA

Further genes annotated to more specific terms (4):
- LOC116407651 (DELTA-thalatoxin-Avl1a-like)
- LOC116407760 (DELTA-thalatoxin-Avl1b-like)
- LOC116407761 (DELTA-thalatoxin-Avl1a-like)
- LOC116407762 (DELTA-thalatoxin-Avl1a-like)

Identifier: GO:0019835
Parent terms: is a cellular process
Child terms with annotated genes: cytolysis in another organism (4)
